Set: Abnormal Trophoblast Layer Morphology MP:0005031
Species: Mus musculus
Database: Enrichr library MGI Mammalian Phenotype Level 4 2024
Set type: genes associated with a phenotype
Resource: http://www.informatics.jax.org/

Genes (90):
- Baiap2 (brain-specific angiogenesis inhibitor 1-associated protein 2)
- Itgb1 (integrin beta 1 (fibronectin receptor beta))
- Pdgfrb (platelet derived growth factor receptor, beta polypeptide)
- Chm (CHM Rab escort protein)
- Pigl (phosphatidylinositol glycan anchor biosynthesis, class L)
- Med20 (mediator complex subunit 20)
- Virma (vir like m6A methyltransferase associated)
- Eif3h (eukaryotic translation initiation factor 3, subunit H)
- Med23 (mediator complex subunit 23)
- Cert1 (ceramide transporter 1)
- Lama5 (laminin, alpha 5)
- Smg1 (SMG1 nonsense mediated mRNA decay associated PI3K related kinase)
- Noa1 (nitric oxide associated 1)
- Bap1 (Brca1 associated protein 1)
- Mapk1 (mitogen-activated protein kinase 1)
- Map2k1 (mitogen-activated protein kinase kinase 1)
- Fgfr2 (fibroblast growth factor receptor 2)
- Vps33b (vacuolar protein sorting 33B)
- Egfr (epidermal growth factor receptor)
- Denr (density-regulated protein)
- Txn1 (thioredoxin 1)
- Taf10 (TATA-box binding protein associated factor 10)
- Dhodh (dihydroorotate dehydrogenase)
- Ern1 (endoplasmic reticulum to nucleus signalling 1)
- Esx1 (extraembryonic, spermatogenesis, homeobox 1)
- Cdh1 (cadherin 1)
- Adgrg6 (adhesion G protein-coupled receptor G6)
- Hsp90ab1 (heat shock protein 90 alpha (cytosolic), class B member 1)
- Myc (Myc proto-oncogene, bHLH transcription factor)
- Trrap (transformation/transcription domain-associated protein)
- Armh3 (armadillo-like helical domain containing 3)
- Vhl (von Hippel-Lindau tumor suppressor)
- Tlk2 (tousled-like kinase 2 (Arabidopsis))
- Brca1 (breast cancer 1, early onset)
- L3mbtl2 (L3MBTL2 polycomb repressive complex 1 subunit)
- Eomes (eomesodermin)
- Mfn2 (mitofusin 2)
- Pdgfra (platelet derived growth factor receptor, alpha polypeptide)
- Mpi (mannose phosphate isomerase)
- Mapk14 (mitogen-activated protein kinase 14)
- Pgap2 (post-GPI attachment to proteins 2)
- Adam17 (a disintegrin and metallopeptidase domain 17)
- Dnajc8 (DnaJ heat shock protein family (Hsp40) member C8)
- Crls1 (cardiolipin synthase 1)
- Coq4 (coenzyme Q4)
- Smchd1 (SMC hinge domain containing 1)
- Cdk7 (cyclin dependent kinase 7)
- Nhlrc2 (NHL repeat containing 2)
- Dpm1 (dolichyl-phosphate mannosyltransferase subunit 1, catalytic)
- Ncoa6 (nuclear receptor coactivator 6)
- Zfp36l1 (zinc finger protein 36, C3H type-like 1)
- Supt3 (SPT3, SAGA and STAGA complex component)
- Esrrb (estrogen related receptor, beta)
- Rab21 (RAB21, member RAS oncogene family)
- Pdgfb (platelet derived growth factor subunit B)
- Thbd (thrombomodulin)
- Nadk2 (NAD kinase 2, mitochondrial)
- Pold1 (polymerase (DNA directed), delta 1, catalytic subunit)
- Setd5 (SET domain containing 5)
- Itgav (integrin alpha V)
- Birc6 (baculoviral IAP repeat-containing 6)
- Ets2 (Ets proto-oncogene 2, transcription factor)
- Spint1 (serine protease inhibitor, Kunitz type 1)
- Krt8 (keratin 8)
- Nrbp1 (nuclear receptor binding protein 1)
- Psph (phosphoserine phosphatase)
- Ndufb8 (NADH:ubiquinone oxidoreductase subunit B8)
- Tln1 (talin 1)
- Pitrm1 (pitrilysin metallepetidase 1)
- Wrap53 (WD repeat containing, antisense to Trp53)
- Pparg (peroxisome proliferator activated receptor gamma)
- Il11ra1 (interleukin 11 receptor subunit alpha 1)
- Trub2 (TruB pseudouridine (psi) synthase family member 2)
- Senp2 (SUMO/sentrin specific peptidase 2)
- Dnmt3l (DNA methyltransferase 3-like)
- Rtl1 (retrotransposon Gaglike 1)
- Ldoc1 (regulator of NFKB signaling)
- Cdx2 (caudal type homeobox 2)
- WASHC2A
- Gpatch1 (G patch domain containing 1)
- Foxd3 (forkhead box D3)
- Braf (B-Raf proto-oncogene, serine/threonine kinase)
- H13 (histocompatibility 13)
- Ccdc134 (coiled-coil domain containing 134)
- Sqle (squalene epoxidase)
- Fbxo5 (F-box protein 5)
- Arnt (aryl hydrocarbon receptor nuclear translocator)
- Rad23b (RAD23 homolog B, nucleotide excision repair protein)
- Bcl9l (B cell CLL/lymphoma 9-like)
- Mtor (mechanistic target of rapamycin kinase)
